Gene set: axon development
Species: Homo sapiens
Database: Harmonizome dataset GO Biological Process Annotations 2015
Description: The progression of an axon over time. Covers axonogenesis (de novo generation of an axon) and axon regeneration (regrowth), as well as processes pertaining to the progression of the axon over time (fasciculation and defasciculation). (Gene Ontology, GO_0061564)
Link: http://amigo.geneontology.org/amigo/term/GO:0061564
Set type: biological process

Genes (22):
- APOE (apolipoprotein E)
- ZPR1 (ZPR1 zinc finger)
- NEFL (neurofilament light chain)
- TSPO (translocator protein)
- ISL1 (ISL LIM homeobox 1)
- JUN (Jun proto-oncogene, AP-1 transcription factor subunit)
- BCL2 (BCL2 apoptosis regulator)
- NREP (neuronal regeneration related protein)
- TNC (tenascin C)
- APOA1 (apolipoprotein A1)
- CHL1 (cell adhesion molecule L1 like)
- CSPG5 (chondroitin sulfate proteoglycan 5)
- PLP1 (proteolipid protein 1)
- JAM3 (junctional adhesion molecule 3)
- CTNNA1 (catenin alpha 1)
- APOD (apolipoprotein D)
- RTN4RL2 (reticulon 4 receptor like 2)
- RTN4RL1 (reticulon 4 receptor like 1)
- NEFH (neurofilament heavy chain)
- JAK2 (Janus kinase 2)
- TSPAN2 (tetraspanin 2)
- GAP43 (growth associated protein 43)
